Organism: Aspergillus nidulans FGSC A4
Source: Gene Ontology annotations
Aspect: molecular function
Evidence codes: IBA biological aspect of ancestor; IEA electronic annotation

Genes annotated directly (3):
- ANIA_01472 (tellurite-resistance/dicarboxylate transporter family protein): enables, IEA
- ANIA_06254 (protein dicA): enables, IBA
- ANIA_07797 (tellurite-resistance/dicarboxylate transporter family protein): enables, IEA

GO term: malate transmembrane transporter activity
Enables the transfer of malate from one side of a membrane to the other. Malate is a chiral hydroxydicarboxylic acid, hydroxybutanedioic acid. The (+) enantiomer is an important intermediate in metabolism as a component of both the TCA cycle and the glyoxylate cycle.
Identifier: GO:0015140
Parent terms: is a C4-dicarboxylate transmembrane transporter activity
